Disease: Progesterone measurement
Species: Homo sapiens
Database: DisGeNET, all sources
UMLS: C0373705
Class: Laboratory Procedure

Score 0.1 to 0.3 (8):
BMAL1, KCNH1, ZKSCAN5, HSD17B12, ZNF394, ZNF789, SLC22A10, ARRDC3-AS1
